F59C6.5
Caenorhabditis elegans, WormEnrichr library PPI Hubs BioGRID 2018

Set type: interaction partners of the named gene

Genes (11):
- dyb-1 (Dystrobrevin-1)
- lec-1 (32 kDa beta-galactoside-binding lectin;Galectin)
- lin-2 (Protein lin-2)
- nhr-111 (Nuclear hormone receptor family member nhr-111)
- pat-12 (Protein pat-12)
- pbs-6 (Proteasome subunit beta type-1)
- rpy-1 (43 kDa receptor-associated protein of the synapse homolog)
- slfl-5 (Tr-type G domain-containing protein)
- vab-3 (Paired box protein 6 homolog)
- ZK849.1 (PDZ domain-containing protein)
- zyg-8 (Serine/threonine-protein kinase zyg-8)
